# plasma membrane (part 4 of 7)

Organism: Mus musculus
Source: Gene Ontology annotations
Aspect: cellular component
Further genes annotated only to more specific terms: 619
Evidence codes: EXP inferred from experiment; IBA biological aspect of ancestor; IC inferred by curator; IDA direct assay; IEA electronic annotation; IGI genetic interaction; IMP mutant phenotype; IPI physical interaction; ISA sequence alignment; ISM sequence model; ISO sequence orthology; ISS sequence or structural similarity; NAS non-traceable author statement; TAS traceable author statement

The membrane surrounding a cell that separates the cell from its external environment. It consists of a phospholipid bilayer and associated proteins.

Genes annotated directly, continued:
- Noxo1: located in, IDA PMID:17140397; IEA; ISO
- Npc1: is active in, IBA | located in, IDA (part of liver) PMID:10787428; ISS; IEA; ISO
- Npffr1: is active in, IBA; IEA; ISO | located in, IEA; ISO
- Npffr2: is active in, IBA; IEA; ISO | located in, ISS; IEA; ISO; ISS PMID:10837915
- Nphs1: is active in, IBA | located in, TAS PMID:11562357; IDA (part of podocyte) PMID:15924139; TAS; ISS; 2 more
- Nphs2: is active in, IBA | located in, IDA PMID:11733557; IDA (part of podocyte) PMID:15924139; IEA
- Npr2: is active in, IBA; ISO | located in, TAS PMID:14514678; ISS; IEA; ISO
- Nptxr: located in, IDA PMID:15673668
- Npy4r: is active in, IBA | located in, EXP PMID:8641440; IEA; ISO
- Nrcam: is active in, IBA | located in, IDA PMID:16882004; EXP PMID:20188654; TAS; IEA
- Nrg1: located in, IDA PMID:11425901; IDA PMID:9789034; ISS; IEA
- Nrn1: is active in, IBA | located in, IDA PMID:18265009; IEA
- Nrn1l: is active in, IBA | located in, IDA PMID:18265009; IEA
- Nrp1: is active in, IBA | located in, IDA (part of endothelial cell of artery) PMID:23639442; TAS; ISS; IEA; 1 more
- Nrp2: is active in, IBA | located in, IC PMID:15239958; TAS
- Nrros: located in, EXP PMID:24739962; EXP PMID:29909984; IEA; ISO
- Nrxn1: is active in, IBA | located in, IC PMID:21424692; NAS PMID:18084303; ISS; ISO
- Nsmaf: is active in, ISO PMID:12391233
- Nt5e: is active in, IBA; IEA; ISO PMID:25644539 | located in, IDA (part of adipocyte) PMID:11375348; ISS; IEA; ISO
- Ntng1: located in, IDA PMID:10964959; IDA PMID:11804778; IEA; ISO
- Ntng2: located in, IDA PMID:11804778; IEA; ISO
- Ntrk1: is active in, IBA | located in, TAS; IEA; ISS; ISO; 1 more
- Ntrk2: is active in, IBA | located in, IDA PMID:12646573; IDA PMID:12798291; EXP PMID:14581459; TAS; 3 more
- Numb (NUMB endocytic adaptor protein): located in, TAS; IDA PMID:10551880; ISS; IEA; 1 more
- Nup85: located in, ISA PMID:15995708
- Obscn (obscurin, cytoskeletal calmodulin and titin-interacting RhoGEF): located in, EXP PMID:28826662; IDA PMID:28826662; IEA; ISO
- Ocln: located in, IDA PMID:11782481; IDA PMID:12060405; IDA (part of ameloblast; part of lower jaw incisor) PMID:12498716; IDA (part of blood vessel endothelial cell; part of lower jaw molar) PMID:12498716; 8 more
- Opalin: is active in, IBA | located in, IDA (part of optic nerve) PMID:18490449; IDA PMID:30837646; IEA
- Opn4: is active in, IBA | located in, EXP PMID:19793992; IDA PMID:35274137; IDA (part of retinal ganglion cell) PMID:19793992; ISS; 2 more
- Oprd1: is active in, IBA | located in, EXP PMID:18836069; IEA; ISO
- Oprk1: is active in, IBA | located in, IDA PMID:9463367; TAS; ISS; IEA; 1 more
- Oprm1: is active in, IBA | located in, EXP PMID:12642578; EXP PMID:22437502; EXP PMID:7797593; TAS; 3 more
- Or10j5 (olfactory receptor family 10 subfamily J member 5): is active in, IBA | located in, IDA PMID:28842679; IEA; ISO
- Or13c7: is active in, IBA | located in, IEA; ISS PMID:10452948
- Or13c7b: is active in, IBA | located in, IEA; ISS PMID:10452948
- Or13c7c: is active in, IBA | located in, IEA; ISS PMID:10452948
- Or13c7d: is active in, IBA | located in, IEA; ISS PMID:10452948
- Or13e8: located in, IEA; ISS PMID:10452948
- Or13j1: is active in, IBA | located in, IEA; ISS PMID:10452948
- Or1a1: is active in, ISS; IBA; ISO | located in, IEA
- Or1a1b (olfactory receptor family 1 subfamily A member 1B): is active in, IDA PMID:15598656; IBA; ISO | located in, IEA
- Or2c1: is active in, IBA | located in, EXP PMID:15342743; TAS; IEA
- Or4e2: located in, IMP PMID:22328155; IMP PMID:25185561; IDA PMID:25901328; IDA PMID:27019154; 2 more
- Or4m1: is active in, IDA PMID:31230984; IBA; ISO | located in, IEA
- Or51e2: is active in, IBA | located in, IDA PMID:23401498; IEA; ISO; ISS PMID:11707321
- Or5an10: is active in, ISO | located in, IEA
- Or5ar1: is active in, IBA | located in, IMP PMID:29659735; IEA
- Or5d47: is active in, IDA PMID:11487625; IBA | located in, IEA
- Or6a2: is active in, ISS; IBA; IEA; ISO | located in, IEA
- Orai1: is active in, IDA PMID:17343823; ISO PMID:18644792 | located in, ISS; IEA; ISO
- Osbpl3: is active in, IBA | located in, EXP PMID:30028970; IEA; ISO
- Osbpl6: is active in, IBA | located in, EXP PMID:14593528; IEA; ISO
- Osmr: is active in, ISO | located in, TAS PMID:9584176
- Otof: located in, EXP PMID:18772196; IEA
- Otop1: is active in, IBA | located in, IDA PMID:29371428; TAS; IEA; ISO
- Otop3: is active in, IBA | located in, IDA PMID:37023615; IEA
- P2rx2 (purinergic receptor P2X, ligand-gated ion channel, 2): is active in, IBA | located in, IDA PMID:17706883; IEA; ISS; ISO
- P2rx3: is active in, IBA | located in, IEA; ISS; ISO; ISS PMID:9300827
- P2rx4 (purinergic receptor P2X, ligand-gated ion channel 4): is active in, IBA | located in, IEA; ISS; ISO; ISS PMID:9931497
- P2rx5: located in, IC PMID:11404011; IEA; ISS; ISO
- P2rx6: is active in, IBA | located in, IEA; ISS; ISO; ISS PMID:9852680
- P2rx7 (purinergic receptor P2X, ligand-gated ion channel, 7): is active in, IBA | located in, IMP (part of osteoclast) PMID:12677010; IDA (part of macrophage) PMID:15331634; TAS; IEA; 3 more
- P2ry1: is active in, IBA | located in, IDA PMID:15670583; ISS; IEA; ISO
- P2ry12 (purinergic receptor P2Y, G-protein coupled 12): is active in, IBA | located in, IC PMID:11413167; IDA (part of cerebral cortex; part of microglial cell; part of Ammon's horn) PMID:17115040; IEA
- P3h1: located in, TAS PMID:10951563
- Pacsin2: is active in, IBA | located in, IDA PMID:20188097; IEA; ISO
- Pag1: is active in, IBA | located in, TAS PMID:12612075; IEA; ISO
- Palm: located in, IDA PMID:16386234; IDA PMID:18287537; IDA (part of neuron) PMID:9813098; IEA; 1 more
- Pals1: is active in, IBA | located in, IDA PMID:10753959; IDA PMID:26404741; IEA; ISO
- Pals2: is active in, IBA | located in, IDA PMID:10753959
- Pam: located in, TAS PMID:10219055
- Panx1: is active in, IBA | located in, IDA PMID:20086016; IDA PMID:22311122; EXP PMID:30814251; TAS; 2 more
- Panx2: is active in, IBA | located in, EXP PMID:20529862; IEA; ISO
- Panx3: is active in, IBA | located in, IDA PMID:20086016; EXP PMID:21690309; IEA
- Park7 (Parkinson disease (autosomal recessive, early onset) 7): located in, EXP PMID:23847046; IEA
- Pcdh1: located in, TAS PMID:8575755; IEA
- Pcdh10: is active in, IBA | located in, IEA; ISS PMID:9920663
- Pcdh12: is active in, IBA | located in, IEA; ISO; ISS PMID:9651350
- Pcdh15: is active in, IBA | located in, IDA PMID:23217710; TAS; IEA
- Pcdh18: is active in, IBA | located in, NAS PMID:11716507; IEA
- Pcdh19: is active in, IBA | located in, TAS; IEA; ISS
- Pcdh7: located in, IEA; ISO; ISS PMID:10565544
- Pcdh8: is active in, IBA | located in, IEA; ISS PMID:9787079
- Pcdh9: is active in, IBA | located in, IEA; ISS PMID:9787079
- Pcdha10: is active in, IBA | located in, NAS PMID:11230163; IEA
- Pcdha4: is active in, IBA | located in, EXP PMID:9655502; IEA; ISO
- Pcdha7: is active in, IBA | located in, IDA PMID:27161523; IEA
- Pcdha9: is active in, IBA | located in, NAS PMID:11230163; IEA
- Pcdhb12: located in, IEA; ISS PMID:8575755
- Pcdhb6: is active in, IBA | located in, IDA PMID:27161523; IEA
- Pcdhga12: located in, IEA; ISS PMID:10403819
- Pcdhga4: is active in, IBA | located in, IEA; ISS
- Pcdhgc3: located in, TAS PMID:8575755; IEA
- Pdcd1: is active in, IEA; ISO | located in, EXP PMID:22641383; EXP PMID:30487606; IEA
- Pdcd10: located in, EXP PMID:20371769; IEA
- Pde2a: colocalizes with, ISO | located in, IDA PMID:19632989; ISS; IEA; ISO
- Pde6a: located in, TAS; ISS; IEA
- Pdgfc (platelet-derived growth factor, C polypeptide): located in, EXP PMID:16443219; IEA; ISO
- Pdk1: is active in, IEA; ISO | located in, ISA PMID:14749367
- Pdpk1: located in, EXP PMID:17371830; IEA; ISO
- Pdpn: located in, IDA PMID:12853470; IDA PMID:25341788; IDA PMID:9632596; ISO
- Pdxp: colocalizes with, ISS; IEA; ISO | located in, ISS; IEA
- Pdzd11: is active in, IBA; ISO PMID:21183659 | located in, EXP PMID:30463011; IEA; ISO
- Pdzk1: located in, EXP PMID:11051556; IDA PMID:16141316; IEA; ISO
- Pear1: is active in, IDA PMID:27614188 | located in, ISS; IEA; ISO
- Pecam1: is active in, ISO | located in, IDA PMID:12736726; IDA PMID:16251442; TAS; IEA; 1 more
- Perp: located in, IDA PMID:10733530; EXP PMID:15797384; EXP PMID:21285247; IDA PMID:22515648; 4 more
- Pex3: located in, ISS PMID:10839463
- Pgap6: located in, NAS PMID:11006113; ISS; IEA; ISO
- Phb1: located in, IDA PMID:29324904; IEA; ISO
- Phex (phosphate regulating endopeptidase homolog, X-linked): is active in, IBA | located in, EXP PMID:11811562; IEA; ISO
- Piezo1: is active in, IBA | located in, IDA PMID:20813920; EXP PMID:29261642; EXP PMID:36515266; EXP PMID:38184690; 5 more
- Piezo2: is active in, IBA | located in, IC PMID:20813920; EXP PMID:38228630; IEA
- Pik3ap1: located in, IDA PMID:11163197; IEA
- Pik3r6: located in, EXP PMID:19906996; IEA
- Pilrb1: is active in, IBA | located in, IDA PMID:14970179; IEA
- Pim1: located in, EXP PMID:1825810; IEA; ISO
- Pip4k2a: is active in, IBA | located in, EXP PMID:20204506; IEA; ISO
- Pip4p1: is active in, IBA | located in, IDA PMID:29378918; IEA
- Pip4p2: is active in, IBA | located in, IDA PMID:29378918; IEA
- Pip5k1a: is active in, IBA; ISO | located in, EXP PMID:20622009; ISS; IEA; ISO
- Pip5k1b (phosphatidylinositol-4-phosphate 5-kinase, type 1 beta): is active in, IBA | located in, EXP PMID:11032811; IEA
- Pirb: is active in, IBA | located in, EXP PMID:10327049; IEA; ISO
- Pirt: is active in, IBA | located in, IDA PMID:18455988
- Pkd1: is active in, IBA | located in, IPI with Pkd2l1 PMID:15548533; ISO; ISS; IEA
- Pkd1l3: located in, EXP PMID:16891422; IDA PMID:18535624; IDA PMID:20538909; EXP PMID:21185261; 2 more
- Pkd2 (polycystin 2, transient receptor potential cation channel): located in, IDA PMID:12640140; EXP PMID:16551655; EXP PMID:27214281; ISS; 2 more
- Pkd2l1: located in, IPI with Pkd1 PMID:15548533; EXP PMID:16891422; IDA PMID:18535624; EXP PMID:19464260; 8 more
- Pkdrej: located in, IDA (part of sperm) PMID:16261614; IEA
- Pklr: located in, IDA (part of erythrocyte) PMID:18698006
- Pkp1: is active in, IBA | located in, IDA PMID:27015268; IEA; ISO
- Pla2g2d: located in, EXP PMID:19564598; IEA
- Pla2g4e: located in, IDA PMID:24413173; IDA PMID:29447909; IEA
- Pla2g4f: located in, EXP PMID:17293613; IEA
- Pla2g6: located in, EXP PMID:11563837; IEA; ISO
- Plaur: is active in, IBA; ISO | located in, IDA PMID:19897580; ISS; IEA; ISO
- Plcb1 (phospholipase C, beta 1): is active in, ISO PMID:16754659 | located in, TAS
- Plcg1: is active in, ISO PMID:20510673 | located in, TAS; ISO
- Plch2: located in, IDA PMID:15899900; IEA
- Pld2 (phospholipase D2): is active in, IBA | located in, IDA PMID:14718562; EXP PMID:9395408; IEA; ISO
- Plek2: is active in, IDA PMID:17008542; IBA | located in, IDA PMID:10419454; IDA (part of erythroblast; part of liver) PMID:24747950
- Plekhg5: is active in, IBA | located in, IDA PMID:16467373; IEA; ISO
- Plekhm3: located in, IDA PMID:19028694; IEA
- Plgrkt: located in, IDA PMID:19897580; IEA
- Plin2: located in, IDA PMID:10358026
- Plin4: is active in, IBA | located in, IDA PMID:9624692; IEA; ISO
- Plp2: is active in, IBA | located in, ISS; ISO
- Plpp1: is active in, IBA | located in, EXP PMID:10359651; TAS PMID:10425403; EXP PMID:17379599; IDA PMID:19215222; 5 more
- Plpp3: is active in, IBA | located in, EXP PMID:16099422; IDA (part of Bergmann glial cell) PMID:21319224; IEA; ISO
- Plpp5: located in, EXP PMID:30042348; IEA
- Plppr5: is active in, IBA | located in, IDA PMID:20032306; IEA
- Plscr1: is active in, IBA | located in, IDA PMID:12509439; ISS; IEA; ISO
- Plxdc1: located in, IDA PMID:16574105; IEA; ISO PMID:11559528
- Plxdc2 (plexin domain containing 2): located in, ISO PMID:11559528
- Plxna1: is active in, IBA; IEA; ISO | located in, TAS; IEA
- Plxna2: is active in, IBA | located in, IDA PMID:20881961; TAS; IEA
- Plxna4: is active in, IBA | located in, TAS; IEA; ISS PMID:12591607
- Plxnb2: is active in, IBA; IEA; ISO | located in, IDA PMID:21966369; IEA
- Plxnd1: is active in, IBA | located in, IC PMID:15239958; IDA PMID:17318185; IEA
- Podxl: located in, IDA PMID:10591182; ISS; IEA; ISO
- Popdc1: located in, IDA PMID:18541910; IDA PMID:20057356; IDA PMID:22354168; IEA; 1 more
- Ppl: located in, IDA PMID:19029034; IEA
- Ppp2ca: located in, IDA PMID:10781942
- Ppp3cb: located in, IDA (part of type B pancreatic cell) PMID:11978799; ISO
- Ppp3r1: located in, EXP PMID:20639889; ISS; IEA; ISO
- Prex2: is active in, IBA | located in, IDA PMID:24367090
- Prf1: is active in, IDA (part of hepatocyte) PMID:35705808; IEA; ISO | located in, EXP PMID:19446473; EXP PMID:21037563; EXP PMID:35148176; IEA; 1 more
- Prima1: located in, IDA PMID:11804574; IEA
- Prkaca: located in, IDA (part of smooth muscle cell; part of small intestine smooth muscle) PMID:16782699; EXP PMID:33886552; IEA; ISO
- Prkca: is active in, ISO | located in, EXP PMID:10092232; IDA (part of compacted morula) PMID:10882525; IEA; ISO
- Prkcb: is active in, IDA PMID:27226533 | located in, IEA; ISO
- Prkcg: located in, IDA (part of compacted morula) PMID:10882525; IDA PMID:17904530; EXP PMID:18473171; IEA; 1 more
- Prkch (protein kinase C, eta): located in, IDA PMID:21346190; IEA; ISO
- Prkcq: located in, IDA PMID:12618484; IDA (part of CD4-positive, alpha-beta T cell) PMID:12867038; IEA
- Prkcz (protein kinase C, zeta): located in, IDA (part of 4-8 cell stage embryo) PMID:10882525; ISO
- Prkd1: located in, IDA (part of 4-8 cell stage embryo) PMID:10882525; IDA PMID:11239398; ISS; IEA; 1 more
- Prkg1: located in, IMP PMID:19127022; IDA PMID:16990611; IEA; ISO
- Prkg2: located in, IDA PMID:18656450; EXP PMID:19282289; IEA; ISO
- Prmt8: is active in, IBA | located in, ISS; IEA; ISO; ISS PMID:16051612
- Prnd (prion like protein doppel): is active in, IBA | located in, EXP PMID:10842180; IEA; ISO
- Prnp: is active in, IBA | located in, EXP PMID:11571277; IDA PMID:9837873; TAS; IEA; 2 more
- Prol1: located in, IDA (part of epithelial cell; part of submandibular gland epithelium) PMID:9651522
- Prom1: located in, IDA PMID:9356465; ISS; ISO; ISO PMID:11237753
- Prom2: located in, IDA PMID:12514187; ISO; ISS PMID:12514187
- Prrt2: is active in, IBA | located in, IDA PMID:26797119; EXP PMID:27172900; IEA; ISO
- Prss12: is active in, IBA | located in, IDA PMID:18272678
- Prss27: located in, IDA PMID:16143303
- Prss32: located in, IDA PMID:16143303
- Prss41: is active in, IBA | located in, IDA PMID:16143303; IDA PMID:19798924; IEA
- Prss42: located in, IDA PMID:23536369; IEA
- Prss43: located in, IDA PMID:23536369; IEA
- Prss55: is active in, IBA | located in, IDA PMID:30032357; IEA; ISO
- Prtg: is active in, IBA | located in, IDA PMID:20335479
- Prtn3: colocalizes with, ISO | located in, ISS; IEA; ISO
- Prx: located in, IDA PMID:11430802; EXP PMID:21745462; EXP PMID:9488714; TAS; 3 more
- Psd: located in, EXP PMID:15540117; EXP PMID:17298598; EXP PMID:19494129; ISS; 2 more
- Psd2: located in, EXP PMID:23603394; IEA
- Psd3: located in, EXP PMID:23603394; IEA
- Psen1: located in, EXP PMID:10421573; IDA PMID:11517342; IDA PMID:17097608; EXP PMID:19834068; 4 more
- Psen2: located in, TAS; ISS; ISO
- Ptch1: is active in, IBA | located in, IDA PMID:11331587; TAS PMID:11784021; IDA PMID:21931618; IDA (part of Bergmann glial cell) PMID:24062445; 3 more
- Pten: is active in, IBA; ISO | located in, ISO
- Ptgdr: is active in, IBA | located in, IDA (part of cell; part of telencephalon arachnoid mater) PMID:11562489; IEA; ISO
- Ptgdr2 (prostaglandin D2 receptor 2): is active in, IBA | located in, IEA; ISS PMID:9931443
- Ptger3: is active in, IBA | located in, EXP PMID:1372606; IDA PMID:8223569; IDA PMID:8381413; IEA; 1 more
- Pth1r: is active in, IBA; ISO | located in, EXP PMID:8197183; IEA; ISO
- Ptk7: located in, IDA PMID:20215345; IEA; ISO
- Ptp4a1: located in, EXP PMID:10747914; TAS PMID:12782572; IEA; ISO
- Ptpn2: colocalizes with, ISS; ISO | located in, IEA
- Ptpra: located in, EXP PMID:22801373; IEA
- Ptprc: is active in, ISO | located in, IDA (part of T cell) PMID:15128768; ISS; IEA; ISO
- Ptpre: located in, IDA PMID:18006633; IEA; ISO
- Ptprj: located in, IDA PMID:19268662; IEA; ISO
- Ptpro: is active in, IBA | located in, IDA PMID:15673668
- Ptprs: located in, IDA PMID:26231120; IEA; ISO
- Ptprz1: located in, EXP PMID:21969550; IDA PMID:27445335; ISS; IEA; 1 more
- Pvr: is active in, ISO | located in, IDA PMID:22027834; ISO
- Pxk: is active in, IBA | located in, IDA PMID:16135750; IEA; ISO
- Pyurf: located in, ISA PMID:16162815
- Rab23: is active in, IBA | located in, EXP PMID:14617350; IDA PMID:16463280; IEA; ISO
- Rab5a (RAB5A, member RAS oncogene family): is active in, IBA | located in, IDA PMID:8197185; ISS; IEA; ISO
- Rab8a: is active in, IBA | located in, IDA PMID:18094055; IEA; ISO
- Rac1: is active in, IBA; ISO | located in, IDA (part of early embryonic cell (metazoa); part of 2-cell stage embryo) PMID:14516655; IDA (part of early embryonic cell (metazoa); part of 4-8 cell stage embryo) PMID:14516655; IDA PMID:25074804; TAS; 3 more
- Rack1: is active in, ISO PMID:12391233 | located in, ISS; IEA; ISO
- Raet1a (retinoic acid early transcript 1, alpha): located in, IDA PMID:10894171; EXP PMID:8982867; IEA; ISO
- Raet1b: located in, IDA PMID:10894171; EXP PMID:8982867; IEA; ISO
- Raet1c: located in, IDA PMID:10894171; EXP PMID:8982867; IEA
- Raet1d: is active in, ISO | located in, IDA PMID:10894171; IEA; ISO
- Raf1: colocalizes with, ISO | located in, TAS PMID:10329666; ISS; IEA; ISO; 1 more
- Ramp1: colocalizes with, ISO | is active in, ISO | located in, ISS; IEA; ISO
- Ramp2: colocalizes with, ISS; ISO | is active in, ISO | located in, ISS; IEA; ISO
- Ramp3 (receptor (calcitonin) activity modifying protein 3): colocalizes with, IEA; ISO | is active in, ISO | located in, IDA PMID:23674134; IEA; ISO
- Rap1a (Rap1a member of RAS oncogene family): is active in, IBA | located in, IDA PMID:17403904; IEA
- Rapgef1 (Rap guanine nucleotide exchange factor (GEF) 1): located in, IDA PMID:23542788
- Rapgef3: colocalizes with, IEA; ISO | is active in, IBA | located in, ISO
- Rapsn: is active in, IBA | located in, IDA PMID:12388596; IEA; ISO
- Rasa1: located in, IDA (part of macrophage; part of bone marrow) PMID:15860730
- Rasa4 (RAS p21 protein activator 4): colocalizes with, ISO | located in, IEA
- Rasgrp4: is active in, IBA | located in, EXP PMID:11956218; EXP PMID:12817022; IEA; ISO
- Rcc2: located in, IDA PMID:25074804; ISS; IEA; ISO
- Rdx: colocalizes with, IDA (part of thyroid follicular cell) PMID:21047789; IEA | located in, IEA; ISO
- Reck: is active in, IBA; ISO | located in, IDA PMID:28803732; IDA PMID:30026314; IEA; ISO
- Reep2: located in, IDA (part of taste receptor cell; part of circumvallate papillae) PMID:20943918
- Ret: is active in, IBA; ISO | located in, TAS; ISS; IEA; ISO
- Rffl: is active in, IBA | located in, EXP PMID:15229288; ISS; IEA; ISO
- Rftn1: located in, IEA; ISO; ISO PMID:21266579
- Rgmb: is active in, IBA | located in, IDA PMID:14985445; IEA
- Rgr: is active in, IBA | located in, IDA PMID:9841934
- Rgs1: located in, TAS PMID:11342430; ISS; IEA
- Rgs13: located in, IDA PMID:12193720
- Rgs14: is active in, IBA | located in, IDA PMID:10926822; IEA; ISO
- Rgs2: located in, IMP PMID:19127022; ISS; IEA; ISO
- Rgs3: is active in, IBA | located in, TAS PMID:11342430; IEA; ISO
- Rgs6: located in, EXP PMID:15897264; IEA
- Rgs7: is active in, IBA; IEA; ISO | located in, IDA PMID:15897264; EXP PMID:22689652; EXP PMID:25792749; EXP PMID:30546127; 2 more
- Rgs7bp: located in, IDA PMID:15897264; EXP PMID:16574655; EXP PMID:16867977; IDA PMID:21343290; 2 more
- Rhbdf2: located in, IDA PMID:29897333; IEA; ISO; ISO PMID:29897333
- Rhbg: is active in, IBA | located in, EXP PMID:27681563; IEA; ISO; ISS PMID:11024028
- Rhcg: is active in, IBA | located in, IDA PMID:10852913; IDA PMID:19020613; IEA; ISO
- Rhoa: is active in, IBA | located in, IDA PMID:15093731; TAS; ISS; IEA; 1 more
- Rhob: is active in, IBA | located in, IDA PMID:15093731; TAS; ISS; IEA; 1 more
- Rhoc: is active in, IBA | located in, IDA PMID:15093731; TAS; IEA
- Rhoh: is active in, IBA | located in, IDA PMID:17028588; IEA
- Rhpn1: located in, IDA (part of podocyte) PMID:25071083; ISO (part of podocyte) PMID:25071083
- Ric8a: is active in, IDA PMID:22114146; IBA | located in, ISO; ISS; IEA
- Ric8b: is active in, IDA PMID:22114146; IBA | located in, IEA; ISO
- Rin1: located in, ISO PMID:12574403
- Rit1: is active in, IBA | located in, IDA PMID:8824319; IEA
- Rit2: is active in, IBA | located in, IDA (part of retinal ganglion cell; part of ganglionic layer of retina; part of inner nuclear layer of retina) PMID:23805044; IDA PMID:8824319; IEA; ISO
- Rnf183: located in, IDA PMID:31732153
- Rnf5: located in, EXP PMID:12861019; IEA; ISO
- Robo1: located in, EXP PMID:24560577; TAS; IEA; ISO
- Rock1: located in, IDA PMID:16741948; IEA
- Ror1: is active in, IBA; ISO | located in, ISS; IEA; ISO; ISS PMID:10231392
- Ror2: is active in, IBA | located in, TAS; IEA; ISS PMID:10231392
- Rp2: located in, IDA (part of camera-type eye photoreceptor cell; part of retina) PMID:20106869; ISO; ISS; IEA
- Rpe65: located in, IDA PMID:26404741; IEA; ISO
- Rrad: is active in, IBA | located in, IDA PMID:17525370; IEA
- Rs1: located in, EXP PMID:17325137; IEA
- Rtbdn: is active in, IBA | located in, EXP PMID:25542898; IEA
- Rtkn2 (rhotekin 2): located in, IDA PMID:11740862
- Rtn4r: located in, IDA PMID:11201742; EXP PMID:22325200; IDA PMID:22923615; IEA; 1 more
- Rtn4rl1 (reticulon 4 receptor-like 1): located in, EXP PMID:12839991; ISS; IEA; ISO
- Ryk: is active in, IBA | located in, IDA PMID:7822791; IEA
- S100a10: located in, IDA PMID:3126079; IEA; ISO
- S1pr2: is active in, IBA | located in, ISS; IEA; ISO; ISO PMID:29453251
- S1pr3: is active in, IBA | located in, TAS PMID:11443127; IEA; ISO
- S1pr4: is active in, IBA | located in, TAS PMID:11443127; IEA
- S1pr5 (sphingosine-1-phosphate receptor 5): is active in, IBA | located in, TAS PMID:11443127; IEA
- Scara5: is active in, IBA | located in, IDA PMID:19154717; TAS; IEA
- Scarb1: located in, IDA PMID:9148942; EXP PMID:9254074; EXP PMID:9614139; IEA; 2 more
- Scarb2: is active in, IBA | located in, IDA PMID:29199275
- Scart1: is active in, IBA | located in, IDA PMID:20381152
- Scimp: located in, EXP PMID:28098138; ISS; IEA; ISO
- Scn10a: is active in, IEA; ISO | located in, IDA PMID:16029194; IEA; ISS
- Scn11a: is active in, IMP PMID:24036948; ISO; IEA | located in, IDA PMID:16029194; IEA
- Scn1a: is active in, IEA; ISO | located in, EXP PMID:27281198; IEA; ISO
- Scn1b: is active in, ISO | located in, EXP PMID:19710327; ISS; IEA; ISO
- Scn2a (sodium channel, voltage-gated, type II, alpha): is active in, ISO | located in, IDA PMID:10827969; TAS; IEA; ISO
- Scn3a: is active in, IEA; ISO | located in, TAS; IEA; ISS; ISO
- Scn4a: located in, EXP PMID:11834499; IEA; ISS; ISO
- Scn5a: is active in, IDA PMID:32175648 | located in, EXP PMID:11834499; IDA (part of cardiac muscle cell; part of ventricle cardiac muscle) PMID:15746173; EXP PMID:23420830; IEA; 1 more
- Scn7a: is active in, IDA PMID:17408578; IBA | located in, IDA (part of glial cell; part of subfornical organ) PMID:16223844; IEA
- Scn8a: located in, EXP PMID:28842554; IEA; ISO
- Scn9a: located in, EXP PMID:15123669; TAS; IEA; ISS; 1 more
- Scnn1a: is active in, IMP (part of kidney cortex collecting duct epithelial cell) PMID:10232677; IDA PMID:32079677; IBA | located in, NAS PMID:24419567; ISS; IEA; ISO
- Scnn1b: is active in, IMP (part of kidney cortex collecting duct epithelial cell) PMID:10232677; IDA PMID:32079677; IBA | located in, NAS PMID:24419567; ISS; IEA; ISO
- Scnn1g: is active in, IMP (part of kidney cortex collecting duct epithelial cell) PMID:10232677; IDA PMID:32079677; IBA | located in, NAS PMID:24419567; ISS; IEA; ISO
- Scrib (scribbled planar cell polarity): colocalizes with, ISO | located in, EXP PMID:18329370; ISS; IEA; ISO
- Sctr: is active in, IBA | located in, EXP PMID:17283064; IEA; ISO
- Sdc1: is active in, IMP PMID:24788042
- Sectm1b: is active in, IBA; ISO | located in, IEA; ISS PMID:10652336
- Sele: located in, EXP PMID:1375914; IEA; ISO
- Selenow: located in, TAS PMID:12062442
- Sell (selectin, lymphocyte): located in, IDA (part of epithelial cell; part of submandibular gland epithelium) PMID:11389866; EXP PMID:1693096; EXP PMID:2646713; ISS; 2 more
- Sema4a: is active in, IBA | located in, EXP PMID:12374982; EXP PMID:15780988; EXP PMID:17318185; EXP PMID:20043131; 2 more
- Sema4b: is active in, IBA | located in, IDA PMID:15978582
- Sema4d (sema domain, immunoglobulin domain (Ig), transmembrane domain (TM) and short cytoplasmic domain, (semaphorin) 4D): is active in, IBA | located in, EXP PMID:8969198; IEA; ISO
- Sema4f: is active in, IBA | located in, IDA PMID:11483650; IEA; ISO
- Sema6a: is active in, IBA | located in, IDA PMID:20877282; TAS; IEA; ISO
- Septin2: located in, IDA (part of Bergmann glial cell) PMID:14723703; ISO
- Septin7 (septin 7): is active in, IDA PMID:22809625
- Serinc1: is active in, ISO PMID:16120614 | located in, IDA PMID:10637174; ISS; ISO
- Serinc3: located in, IDA PMID:10637174; IEA; ISO
- Serpina12: located in, IDA (part of liver) PMID:22837305
- Sertm2: located in, IDA PMID:40108405; IDA PMID:40108406; IEA
- Sez6: located in, IEA; ISM PMID:7488116
- Sfrp1: located in, ISO PMID:18156211
- Sgca: located in, IDA (part of cardiac muscle cell) PMID:10481911; TAS PMID:9196068
- Sgcb: located in, TAS PMID:10448073; IDA (part of smooth muscle cell; part of coronary artery) PMID:10481911; IDA (part of cardiac muscle cell) PMID:10481911; IDA PMID:16524571; 2 more
- Sgcd (sarcoglycan, delta (dystrophin-associated glycoprotein)): located in, TAS PMID:10448073; IDA (part of cardiac muscle cell) PMID:10481911; IDA PMID:16524571; IDA PMID:17164264; 1 more
- Sgce (sarcoglycan, epsilon): located in, IDA (part of smooth muscle cell; part of coronary artery) PMID:10481911; IDA (part of cardiac muscle cell) PMID:10481911; IDA PMID:17200151; TAS PMID:9475163
- Sgcg: located in, TAS PMID:10448073; IDA (part of cardiac muscle cell) PMID:10481911; IDA PMID:17164264; IEA
- Sgcz: located in, IDA (part of muscle cell) PMID:12189167; IEA
- Sgip1: located in, IDA PMID:17626015; ISO
- Sgms1: is active in, IBA | located in, TAS PMID:14976195
- Sgms2: is active in, IBA | located in, IEA; ISO; ISS PMID:14685263
- Sgpp1: located in, EXP PMID:12235122; IEA
- Sh2b2: is active in, IBA | located in, IEA; ISO; ISS PMID:9989826
- Sh2d3c: located in, EXP PMID:10692442; EXP PMID:17174122; IEA; ISO
- Sh3tc2: located in, IDA PMID:19805030; IDA PMID:23553667; IEA
- Shank1: located in, IDA PMID:15207857; IEA; ISO
- Shank2: located in, IDA PMID:15207857 | part of, IDA PMID:15207857
- Shank3: located in, IDA (part of neuron spine; part of cerebral cortex neuron) PMID:16606358
- Shroom2: located in, IDA PMID:16684770
- Sidt2: is active in, IBA | located in, IDA PMID:28277980; ISS; IEA; ISO
- Siglec15: located in, IDA (part of osteoclast) PMID:22451653
- Sirpa: is active in, IBA | located in, IDA PMID:14634079; TAS; ISO
- Sirpb1a: is active in, IBA | located in, IDA PMID:15123631
- Skap1: is active in, IBA | located in, IDA PMID:17403904; ISS; IEA; ISO
- Skint2: located in, IDA PMID:17339463
- Sla2: located in, IDA PMID:12024036; IEA
- Slamf1: is active in, IEA; ISO | located in, IEA; ISO
- Slamf6: located in, IEA; ISO; ISS PMID:11132158
- Slamf7: located in, IDA PMID:19151721
- Slc11a2: is active in, IBA | located in, IDA PMID:16227996; EXP PMID:16475818; IDA PMID:27462458; IDA PMID:12724326; 5 more
- Slc12a3: is active in, IDA PMID:36370249; ISO; IEA | located in, IDA PMID:10516289; EXP PMID:26099046; IEA; ISO
- Slc12a5: located in, IDA PMID:11395011; IEA
- Slc12a6: is active in, ISO | located in, IDA PMID:10347194; IEA; ISO
- Slc13a1: is active in, IBA | located in, ISS PMID:10766815
- Slc13a3: is active in, IBA; ISO PMID:15836629 | located in, IEA; ISO
- Slc13a5 (solute carrier family 13 (sodium-dependent citrate transporter), member 5): is active in, IBA | located in, TAS PMID:14656221; ISS; IEA; ISO
- Slc14a1: is active in, IBA | located in, IDA (part of erythrocyte) PMID:12133842; IDA PMID:15563580; ISS; IEA; 1 more
- Slc15a2: is active in, IBA | located in, IDA PMID:11027540; IMP PMID:29784761; IEA; ISO

Identifier: GO:0005886
Synonyms: cell membrane; cellular membrane; cytoplasmic membrane; plasmalemma
Parent terms: is a membrane; part of cell periphery
Child terms with annotated genes: cornified envelope (66); immunological synapse (53); phagocytic cup (35); external side of plasma membrane (490); cytoplasmic side of plasma membrane (183); lateral plasma membrane (82); extrinsic component of plasma membrane (131); leading edge membrane (212); cell trailing edge membrane (2); growth cone membrane (9); sarcolemma (186); cell body membrane (41); tetraspanin-enriched microdomain (10); sperm plasma membrane (24); plasma membrane region (1599); plasma membrane protein complex (658); apical plasma membrane urothelial plaque (4)
